# MTMR2

Organism: Homo sapiens
Source: miEAA, NPInter mature

microRNAs (42):
hsa-miR-200b-5p, hsa-miR-542-3p, hsa-miR-3064-3p, hsa-miR-376b-3p, hsa-miR-6504-3p, hsa-miR-132-3p, hsa-miR-335-3p, hsa-miR-199a-5p, hsa-miR-29a-5p, hsa-miR-338-3p, hsa-miR-876-5p, hsa-miR-140-3p, hsa-miR-216a-3p, hsa-miR-136-3p, hsa-miR-433-3p, hsa-miR-487b-3p, hsa-miR-6835-3p, hsa-miR-376a-3p, hsa-miR-502-5p, hsa-miR-3118, hsa-miR-151a-3p, hsa-miR-376c-3p, hsa-miR-186-3p, hsa-miR-371a-3p, hsa-miR-150-3p,
hsa-miR-27b-3p, hsa-miR-154-3p, hsa-miR-149-3p, hsa-miR-377-3p, hsa-miR-134-5p, hsa-miR-205-5p, hsa-miR-3681-3p, hsa-miR-670-5p, hsa-miR-410-3p, hsa-miR-3157-5p, hsa-miR-501-3p, hsa-miR-1972, hsa-miR-29b-2-5p, hsa-miR-429, hsa-miR-199b-5p, hsa-miR-200c-3p, hsa-miR-4458
